Gene set: MP_ABNORMAL_MONOCYTE_DIFFERENTIATION
Species: Mus musculus
Database: MSigDB 2026.2.Mm, Mammalian Phenotype Ontology
Description: atypical production of or inability to produce the large, phagocytic mononuclear leukocytes produced in the vertebrate bone marrow and released into the blood
Exact source: MP:0008112

Members (8):
Inpp5d Gt(ROSA)26Sor Sh2b3 Tet2 Hhex Gfi1 Senp1 Abcg1
